benign familial hematuria
Homo sapiens, Alliance of Genome Resources disease annotations

A urinary system disease characterized by the presence of blood in the urine, thinning of the glomerular basement membrane and normal renal function that has material basis in heterozygous mutation in the COL4A3 gene or the COL4A4 gene on chromosome 2q36.3.

Identifier: DOID:0111365
Synonyms: BFH; familial hematuria; MICROSCOPIC HEMATURIA; Thin-Basement-Membrane Nephropathy; thin membrane nephropathy; TMN
Parent terms: is a autosomal dominant disease; is a Hematuria
Evidence codes: IAGP association of genotype and phenotype

Associated genes (2):
- COL4A3 (collagen type IV alpha 3 chain): implicated, IAGP PMID:19357112; IAGP
- COL4A4 (collagen type IV alpha 4 chain): implicated, IAGP PMID:19357112; IAGP
